Organism: Homo sapiens
Source: Enrichr library GO Biological Process 2026
Set type: genes annotated to a Gene Ontology biological process
Resource: http://www.geneontology.org/

Genes (383):
ABCC2, ACVRL1, ADAM10, AGO2, AGO3, AGO4, AGT, AKT1, ALKBH5, ANGEL2, ANXA7, APLN, APLNR, APOBEC3A, APOBEC3B, APOBEC3C, APOBEC3F, APOBEC3G, APOBEC3H, APOE, APP, ASB1, ASZ1, ATOH8, ATP2B1,
ATP2B4, AURKA, BICC1, BMI1, BMP2, BMP4, BMPR1A, BTBD18, BTG2, BTN2A2, C1QTNF3, CALR, CAPRIN1, CASP3, CCDC3, CCL3, CCR1, CD28, CD34, CD3E, CELF1, CHD4, CHEK1, CHMP1A, CIDEA,
CILP, CITED2, CLDN19, CLDN3, CLDN5, CLEC4A, CNOT1, CNOT10, CNOT3, CNOT7, CNOT9, CNPY2, CPEB3, CPNE1, CREB3L1, CREBZF, CRKL, CSNK2A1, CXCL8, CYFIP1, DAPK1, DAPK3, DAXX, DCP2, DDRGK1,
DDX3X, DDX3Y, DDX6, DGKQ, DHFR, DHX36, DICER1, DIP2A, DIS3L, DIS3L2, DLL4, DNMT1, DNMT3L, DXO, EDN1, EIF2AK2, EIF2AK3, EIF4A3, EIF4E, EIF4E2, EIF4EBP1, EIF4ENIF1, EMILIN1, ENC1, ENDOU,
ENG, EPC1, EPHA4, EPRS1, ERN1, ERP29, ESR1, EXD1, EXOSC3, EXOSC5, EXOSC9, EZH2, FBXW7, FCGR2B, FFAR4, FGF19, FGF2, FKBP6, FLOT2, FMR1, FOXP1, FOXP3, FTO, FXR1, FXR2,
GAPDH, GATA2, GATA5, GBP7, GIGYF2, GPER1, GPNMB, GRB7, GSK3B, GZMB, HAND2, HAVCR2, HDAC1, HDAC4, HDAC5, HDAC6, HDAC9, HELZ, HEMK2, HEY2, HIF1A, HINFP, HRAS, HSPA1A, HSPA1B,
ID2, IFI16, IFNA2, IFNG, IFRD2, IGF1, IGF2BP1, IGF2BP2, IGF2BP3, IGFBP5, IL10, ILF3, ING2, INS, ITGB8, KAT2B, KDM4A, KDR, KLF4, LARP1, LGALS9, LGMN, LGR4, LIN28A, LRP1,
LRP3, LSM14A, LSM2, LSM5, LSM6, MACROH2A1, MACROH2A2, MAEL, MALSU1, MAPT, MARK1, MECP2, MEF2C, METTL14, METTL16, METTL3, METTL4, MEX3D, MIF, MOV10, MPHOSPH8, MRPL13, MSR1, MSX1, MTA1,
MTDH, MTF2, MYADM, MYCN, N4BP1, NANOS1, NANOS2, NANOS3, NFKB1, NKX3-1, NLRP12, NOCT, NOS2, NOTCH1, NOTCH2, NPTN, NR0B2, NRXN1, NTS, NUCLEOLIN, NUDT12, NUDT16, NUDT16L1, OCLN, OLFM1,
OPRD1, OTUD6B, OVOL2, PABPC1, PAIP2, PAIP2B, PARK7, PARP10, PARP14, PARP15, PARP9, PATL2, PC, PCID2, PCIF1, PDCD10, PDGFB, PGR, PHF1, PHF19, PICALM, PINK1, PIWIL1, PIWIL2, PIWIL3,
PIWIL4, PLA2G3, PNPT1, POU4F1, PPARG, PPHLN1, PPM1D, PPP1R11, PPP2CB, PRG3, PRKAA1, PRKAA2, PRKAR1A, PRKCH, PRKN, PSEN1, PTBP1, PTBP2, PTBP3, PTGER4, PTH, PTPN22, PTRH2, PUM1, PUS7,
QKI, RACK1, RB1, RBL1, RBL2, RBM24, RBM4, RBMS3, REL, REST, RGCC, RIDA, RIF1, RNF139, RNH1, ROBO1, ROCK1, ROCK2, RPL13A, RPS13, RPS26, RPS3, RPS6KA4, RPS6KA5, SAMD7,
SDR16C5, SERBP1, SETDB1, SETDB2, SFMBT2, SFRP1, SFRP2, SH3GL2, SHMT1, SIRT1, SIRT6, SIRT7, SLC11A1, SLC24A3, SLC2A10, SLC7A5, SLFN14, SMAD3, SMAD5, SMCR8, SMYD5, SND1, SNX12, SOX11, SPI1,
SRGN, STAT3, STC2, STOX1, SUV39H2, SYNCRIP, SYT11, TAF1, TARDBP, TASOR, TASOR2, TCEAL1, TEX15, TEX19, TFAP2C, TGFB1, TGFB2, TIA1, TIPARP, TLE5, TMBIM6, TNF, TNRC6B, TOB1, TRIM27,
TRIM37, TRIM6, TRIM71, TTBK1, TWSG1, TYMS, UBR2, VEGFA, VEGFB, VHL, WNT4, WT1, XRN1, YAP1, YBX1, YTHDF1, YTHDF2, YTHDF3, YY1, ZAR1, ZAR1L, ZC3H10, ZFP36, ZFP36L2, ZFP92,
ZNF148, ZNF281, ZNF410, ZNF503, ZNF540, ZNF808, ZNF91, ZNF93

Gene set: Negative Regulation of Gene Expression (GO:0010629)
